Organism: Homo sapiens
Source: Enrichr library Rare Diseases AutoRIF ARCHS4 Predictions
Set type: genes associated with a disease
Resource: https://amp.pharm.mssm.edu/geneshot/

Genes (200):
ARHGAP31, TNFRSF14, ACSL1, RIPK1, MOB3C, IRF1, SBNO2, PTPN1, IL4R, SLC15A3, ARHGEF2, SPHK1, MYO1G, TYROBP, HLA-DPB1, PRKCD, NFKB1, IL27, EHD1, GPR84, EFHD2, PLAUR, HELZ2, LILRB2, HCLS1,
STXBP2, DUSP5, IFNGR2, LAPTM5, OSCAR, PLEKHO2, RELB, GBP2, GPR132, SLC43A2, SIGLEC1, CYTH4, RNF19B, CSF1R, STAT5A, IFI35, IRF7, CEBPB, ELL, CCR5, HLA-DRB3, CSK, MAPKAPK2, IRF9, GRINA,
STX11, CD74, RAB35, METRNL, MAN2B1, TNIP1, GNAI2, PARP12, C1QA, IL10RA, PPP1R18, NFKBIE, MX2, AMPD3, RIN3, LILRB1, HLA-DMB, RHOG, NINJ1, MVP, TNFSF9, NCF2, PIM3, TBC1D2B, TNFAIP2,
IL1B, TOM1, PILRA, MYO9B, CTSH, TICAM1, SLAMF7, PIK3R5, CD53, MYD88, PARP14, CD4, THEMIS2, CXCL3, GADD45B, IL1RN, PFKFB3, PLEKHM2, LITAF, ARHGAP27, SLAMF1, SECTM1, NOD2, SH3BP1, C1QC,
ITGAX, RFTN1, ADORA2A, HLA-DPA1, SOCS1, DRAM1, NCF1C, TMEM127, IER3, CTSZ, TRIM25, SOCS3, SPI1, TYMP, CHMP4B, TYK2, GAK, ADPRH, CH507-9B2.1, LILRB3, HLA-E, FCGRT, PIK3AP1, CD86, TAP1,
EHBP1L1, SQOR, XXBAC-BPG246D15.9, HLA-DRB1, TLR2, NUCB1, MMP19, OASL, TNFRSF1B, ELF4, DHX58, ARAP1, OAS1, KLF13, ICAM1, SIGLEC9, NFKB2, TGFB1, IRAK2, ANXA11, IFI30, SIRPA, PLEKHO1, NCF1, PML,
ADAM8, LAMP1, GAA, SOD2, NLRC5, HLA-DQB1, STAT6, CCRL2, HCK, RPS6KA1, GRAMD1A, IFIH1, OGFR, HLA-A, SLC2A6, VASP, PSAP, MGAT1, TFEB, SRC, MSC, NCKAP1L, BCL3, CD40, OAS2,
RAPGEF1, IRF5, HLA-DMA, LYN, EMILIN2, UNC93B1, LAP3, CTSS, CYTH1, RHBDF2, LRP10, LILRB4, CYBA, ZC3H12A, FMNL1, CD68, CD274, GRN, TCIRG1, LGALS9, TRAF1, ZNFX1, PARP10, PTPN6, GMIP

Gene set: Myalgia eosinophilia associated with tryptophan
